increased urinary bladder weight
Mus musculus, Mouse Genome Informatics, Mammalian Phenotype annotations of single-gene genotypes

greater than average weight of the distensible musculomembranous organ that serves to collect and store urine excreted by the kidneys compared to controls

Identifier: MP:0011799
Parent terms: is a abnormal urinary bladder weight

Genes whose perturbation gives this phenotype (6):
- Cald1 (caldesmon 1): Cald1<tm1Chac>/Cald1<+> PMID:23986516
- Cavin1 (caveolae associated 1): Cavin1<tm1Pfp>/Cavin1<tm1Pfp> PMID:22643325
- Htr3a (5-hydroxytryptamine (serotonin) receptor 3A): Htr3a<tm1Ckn>/Htr3a<tm1Ckn> PMID:15201326
- Slc3a1 (solute carrier family 3, member 1): Slc3a1<tm1Jat>/Slc3a1<tm1Jat> PMID:19484501
- Slc7a9 (solute carrier family 7 (cationic amino acid transporter, y+ system), member 9): Slc7a9<tm1Nune>/Slc7a9<tm1Nune> PMID:12915471
- Upk1a (uroplakin 1A): Upk1a<em2Mgef>/Upk1a<em2Mgef> PMID:36042152
